# bicarbonate transport (GO:0015701)

Organism: Danio rerio
Source: FishEnrichr library GO Biological Process 2018
Set type: genes annotated to a Gene Ontology biological process

Genes (22):
slc4a10b slc26a5 slc26a6.1 slc4a1a slc26a4 slc4a8 cftr slc26a10 slc4a2a si:ch211-117c9 slc26a6l1 slc4a4b si:ch211-48m9 slc4a4a slc26a1 slc4a7 slc4a1b slc26a2 slc4a2b slc4a10a slc4a5b slc26a3.1
